Disease: retinitis pigmentosa 97
Species: Rattus norvegicus
Database: Alliance of Genome Resources disease annotations
Description: A retinitis pigmentosa characterized by onset of night blindness and visual field defects in the first decade of life, with later onset of reduced visual acuity that has material basis in heterozygous mutation in the VWA8 gene on chromosome 13q14.
Identifier: DOID:0061110
Synonyms: RP97
Parent terms: is a autosomal dominant disease; is a retinitis pigmentosa
Evidence codes: IEA electronic annotation

Associated genes (1):
- Vwa8 (von Willebrand factor A domain containing 8): implicated via orthology, IEA based on VWA8 (Hsa)
